Organism: Mus musculus
Source: Gene Ontology annotations
Aspect: biological process
Evidence codes: IEA electronic annotation; IGI genetic interaction; IMP mutant phenotype; ISO sequence orthology

Genes annotated directly (8):
- Vcp (valosin containing protein): involved in, IMP (occurs in neuron; occurs in astrocyte) PMID:23498975; IEA; ISO
- Bid (BH3 interacting domain death agonist): acts upstream of or within, IMP PMID:26219591
- Bad (BCL2-associated agonist of cell death): involved in, IMP PMID:18223655
- Prkn (parkin RBR E3 ubiquitin protein ligase): involved in, ISO; IEA
- Hnf1a (HNF1 homeobox A): involved in, ISO; IEA
- Tmem135 (transmembrane protein 135): acts upstream of or within, ISO PMID:21151927
- Mfn1 (mitofusin 1): involved in, IGI with Mfn2 PMID:15899901
- Ndufc2 (NADH:ubiquinone oxidoreductase subunit C2): involved in, ISO; IEA

Genes annotated directly: involved in, ISO (8):
Akt1 Ctns Gsk3b Mapt Mfn2 Mtln Myc Nnt

GO term: positive regulation of mitochondrial membrane potential
Any process that activates or increases the frequency, rate or extent of establishment or extent of a mitochondrial membrane potential, the electric potential existing across any mitochondrial membrane arising from charges in the membrane itself and from the charges present in the media on either side of the membrane.
Identifier: GO:0010918
Synonyms: elevation of mitochondrial membrane potential
Parent terms: is a positive regulation of membrane potential; is a regulation of mitochondrial membrane potential
